DOCOSANOL
Homo sapiens, Probes & Drugs

Targets (12):
- GB: inhibitor; drug target
- GC (GC vitamin D binding protein): inhibitor; drug target
- GG: inhibitor; drug target
- GH: inhibitor; drug target
- GJ: inhibitor; drug target
- GK (glycerol kinase): inhibitor; drug target
- GL: inhibitor; drug target
- GN: inhibitor; drug target
- GNAI1 (G protein subunit alpha i1): inhibitor; drug target
- GYPC (glycophorin C (Gerbich blood group)): inhibitor; drug target
- PAEP (progestagen associated endometrial protein): inhibitor; drug target
- PPP1R3A (protein phosphatase 1 regulatory subunit 3A): inhibitor; drug target
